Organism: Mus musculus
Source: miEAA, NPInter mature

microRNAs (7):
- mmu-miR-128-3p
- mmu-miR-6539
- mmu-miR-670-3p
- mmu-miR-540-3p
- mmu-miR-290a-3p
- mmu-miR-467a-3p
- mmu-miR-292a-3p

microRNA set: Slc6a6
